# farnesyl diphosphate metabolic process

Organism: Danio rerio
Source: Gene Ontology annotations
Aspect: biological process
Evidence codes: IBA biological aspect of ancestor; IEA electronic annotation

The chemical reactions and pathways involving farnesyl diphosphate, an intermediate in carotenoid, sesquiterpene, squalene and sterol biosynthesis, as well as a substrate in protein farnesylation.

Genes annotated directly (1):
- fdft1 (farnesyl-diphosphate farnesyltransferase 1): involved in, IEA; IBA

Further genes annotated to more specific terms (1):
- plpp6 (phospholipid phosphatase 6)

Identifier: GO:0045338
Synonyms: farnesyl diphosphate metabolism
Parent terms: is a phospholipid metabolic process; is a terpenoid metabolic process
Child terms with annotated genes: farnesyl diphosphate catabolic process (1)
